Set: Croton Oil
Species: Homo sapiens
Database: Harmonizome dataset CTD Gene-Chemical Interactions
Link: http://ctdbase.org/detail.go?type=chem&acc=D003436
Set type: chemical
Association: gene-chemical associations by manual literature curation
Measurement: association by literature curation

Genes (14):
- BCL2 (BCL2 apoptosis regulator)
- CASP3 (caspase 3)
- CAT (catalase)
- CSF2 (colony stimulating factor 2)
- CXCL8 (C-X-C motif chemokine ligand 8)
- GSR (glutathione-disulfide reductase)
- IL12B (interleukin 12B)
- IL1A (interleukin 1 alpha)
- IL1B (interleukin 1 beta)
- MMP9 (matrix metallopeptidase 9)
- MYC (MYC proto-oncogene, bHLH transcription factor)
- ODC1 (ornithine decarboxylase 1)
- PTGS2 (prostaglandin-endoperoxide synthase 2)
- TNF (tumor necrosis factor)
